A6NDR6 (part 2 of 3)
Homo sapiens, GTRD 20.06

Method: at least one ChIP-seq meta-cluster of the factor in the promoter, -1000 to +100 bp from the transcription start site

Bound genes, continued:
ENSG00000254854, ENSG00000254892, ENSG00000254929, ENSG00000255045, ENSG00000255121, ENSG00000255139, ENSG00000255198, ENSG00000255236, ENSG00000255342, ENSG00000255369, ENSG00000255427, ENSG00000255439, ENSG00000255507, ENSG00000255513, ENSG00000255517, ENSG00000255568, ENSG00000255606, ENSG00000255663, ENSG00000255669, ENSG00000255835, ENSG00000255872, ENSG00000255899, ENSG00000256028, ENSG00000256030, ENSG00000256035,
ENSG00000256155, ENSG00000256164, ENSG00000256176, ENSG00000256206, ENSG00000256372, ENSG00000256377, ENSG00000256591, ENSG00000256632, ENSG00000256681, ENSG00000256742, ENSG00000256769, ENSG00000256861, ENSG00000256913, ENSG00000256950, ENSG00000257129, ENSG00000257135, ENSG00000257146, ENSG00000257155, ENSG00000257225, ENSG00000257252, ENSG00000257341, ENSG00000257355, ENSG00000257379, ENSG00000257433, ENSG00000257489,
ENSG00000257512, ENSG00000257622, ENSG00000257830, ENSG00000257894, ENSG00000257912, ENSG00000257921, ENSG00000258017, ENSG00000258072, ENSG00000258077, ENSG00000258101, ENSG00000258179, ENSG00000258186, ENSG00000258253, ENSG00000258256, ENSG00000258311, ENSG00000258325, ENSG00000258411, ENSG00000258446, ENSG00000258457, ENSG00000258465, ENSG00000258568, ENSG00000258569, ENSG00000258633, ENSG00000258653, ENSG00000258655,
ENSG00000258658, ENSG00000258691, ENSG00000258704, ENSG00000258728, ENSG00000258739, ENSG00000258740, ENSG00000258790, ENSG00000258829, ENSG00000258851, ENSG00000258881, ENSG00000258924, ENSG00000258957, ENSG00000258999, ENSG00000259023, ENSG00000259066, ENSG00000259078, ENSG00000259088, ENSG00000259098, ENSG00000259132, ENSG00000259155, ENSG00000259160, ENSG00000259164, ENSG00000259215, ENSG00000259241, ENSG00000259319,
ENSG00000259347, ENSG00000259349, ENSG00000259354, ENSG00000259370, ENSG00000259424, ENSG00000259441, ENSG00000259522, ENSG00000259562, ENSG00000259577, ENSG00000259595, ENSG00000259602, ENSG00000259641, ENSG00000259675, ENSG00000259687, ENSG00000259702, ENSG00000259717, ENSG00000259784, ENSG00000259826, ENSG00000259827, ENSG00000259867, ENSG00000259953, ENSG00000260007, ENSG00000260018, ENSG00000260081, ENSG00000260093,
ENSG00000260156, ENSG00000260173, ENSG00000260219, ENSG00000260233, ENSG00000260239, ENSG00000260285, ENSG00000260430, ENSG00000260443, ENSG00000260475, ENSG00000260493, ENSG00000260498, ENSG00000260565, ENSG00000260572, ENSG00000260641, ENSG00000260650, ENSG00000260678, ENSG00000260729, ENSG00000260742, ENSG00000260774, ENSG00000260778, ENSG00000260806, ENSG00000260828, ENSG00000260899, ENSG00000260910, ENSG00000260924,
ENSG00000260927, ENSG00000260976, ENSG00000260990, ENSG00000261220, ENSG00000261226, ENSG00000261242, ENSG00000261349, ENSG00000261423, ENSG00000261437, ENSG00000261487, ENSG00000261606, ENSG00000261717, ENSG00000261759, ENSG00000261804, ENSG00000261831, ENSG00000262001, ENSG00000262097, ENSG00000262304, ENSG00000262583, ENSG00000262587, ENSG00000262660, ENSG00000262759, ENSG00000262879, ENSG00000262962, ENSG00000263020,
ENSG00000263293, ENSG00000263312, ENSG00000263748, ENSG00000263809, ENSG00000264057, ENSG00000264148, ENSG00000264193, ENSG00000264300, ENSG00000264488, ENSG00000264538, ENSG00000264545, ENSG00000264668, ENSG00000264860, ENSG00000264920, ENSG00000265257, ENSG00000265798, ENSG00000265888, ENSG00000266155, ENSG00000266527, ENSG00000266865, ENSG00000266904, ENSG00000266929, ENSG00000266969, ENSG00000267047, ENSG00000267140,
ENSG00000267166, ENSG00000267174, ENSG00000267278, ENSG00000267280, ENSG00000267332, ENSG00000267340, ENSG00000267385, ENSG00000267416, ENSG00000267530, ENSG00000267532, ENSG00000267561, ENSG00000267598, ENSG00000267658, ENSG00000267733, ENSG00000267737, ENSG00000267751, ENSG00000268061, ENSG00000268100, ENSG00000268133, ENSG00000268186, ENSG00000268230, ENSG00000268744, ENSG00000268858, ENSG00000269014, ENSG00000269095,
ENSG00000269303, ENSG00000269516, ENSG00000269590, ENSG00000269755, ENSG00000269811, ENSG00000269921, ENSG00000269961, ENSG00000270136, ENSG00000270252, ENSG00000270316, ENSG00000270562, ENSG00000270612, ENSG00000270861, ENSG00000270980, ENSG00000271040, ENSG00000271064, ENSG00000271100, ENSG00000271119, ENSG00000271200, ENSG00000271269, ENSG00000271581, ENSG00000271596, ENSG00000271631, ENSG00000271779, ENSG00000271853,
ENSG00000271857, ENSG00000271874, ENSG00000271991, ENSG00000272081, ENSG00000272162, ENSG00000272192, ENSG00000272250, ENSG00000272259, ENSG00000272269, ENSG00000272273, ENSG00000272282, ENSG00000272319, ENSG00000272346, ENSG00000272502, ENSG00000272523, ENSG00000272524, ENSG00000272562, ENSG00000272617, ENSG00000272657, ENSG00000272677, ENSG00000272679, ENSG00000272741, ENSG00000272752, ENSG00000272762, ENSG00000272853,
ENSG00000272865, ENSG00000272869, ENSG00000272888, ENSG00000272894, ENSG00000272916, ENSG00000272933, ENSG00000272967, ENSG00000272969, ENSG00000273004, ENSG00000273015, ENSG00000273046, ENSG00000273084, ENSG00000273154, ENSG00000273179, ENSG00000273189, ENSG00000273249, ENSG00000273341, ENSG00000273345, ENSG00000273623, ENSG00000273654, ENSG00000273674, ENSG00000273998, ENSG00000274086, ENSG00000274197, ENSG00000274293,
ENSG00000274500, ENSG00000274605, ENSG00000274732, ENSG00000274760, ENSG00000274874, ENSG00000275198, ENSG00000275386, ENSG00000275437, ENSG00000275674, ENSG00000275944, ENSG00000275981, ENSG00000276058, ENSG00000276116, ENSG00000276185, ENSG00000276528, ENSG00000276576, ENSG00000276609, ENSG00000276667, ENSG00000276991, ENSG00000277013, ENSG00000277108, ENSG00000277427, ENSG00000277460, ENSG00000277502, ENSG00000277602,
ENSG00000277782, ENSG00000277830, ENSG00000277922, ENSG00000278144, ENSG00000278234, ENSG00000278382, ENSG00000278388, ENSG00000278400, ENSG00000278922, ENSG00000278965, ENSG00000279025, ENSG00000279029, ENSG00000279040, ENSG00000279056, ENSG00000279069, ENSG00000279114, ENSG00000279140, ENSG00000279166, ENSG00000279205, ENSG00000279235, ENSG00000279259, ENSG00000279268, ENSG00000279306, ENSG00000279322, ENSG00000279362,
ENSG00000279378, ENSG00000279393, ENSG00000279446, ENSG00000279459, ENSG00000279491, ENSG00000279602, ENSG00000279673, ENSG00000279689, ENSG00000279692, ENSG00000279708, ENSG00000279713, ENSG00000279742, ENSG00000279799, ENSG00000279809, ENSG00000279836, ENSG00000279840, ENSG00000279850, ENSG00000279879, ENSG00000279886, ENSG00000279901, ENSG00000279917, ENSG00000279971, ENSG00000279992, ENSG00000280003, ENSG00000280032,
ENSG00000280046, ENSG00000280054, ENSG00000280060, ENSG00000280104, ENSG00000280129, ENSG00000280138, ENSG00000280139, ENSG00000280140, ENSG00000280151, ENSG00000280161, ENSG00000280217, ENSG00000280232, ENSG00000280299, ENSG00000280311, ENSG00000280331, ENSG00000280362, ENSG00000280365, ENSG00000280435, ENSG00000280671, ENSG00000280717, ENSG00000280778, ENSG00000280890, ENSG00000280893, ENSG00000280904, ENSG00000280987,
ENSG00000281039, ENSG00000281311, ENSG00000281676, ENSG00000282278, ENSG00000282682, ENSG00000282728, ENSG00000282840, ENSG00000282870, ENSG00000282988, ENSG00000282996, ENSG00000283000, ENSG00000283023, ENSG00000283156, ENSG00000283224, ENSG00000283234, ENSG00000283253, ENSG00000283321, ENSG00000283332, ENSG00000283515, ENSG00000283549, ENSG00000283663, ENTPD1-AS1, ENTPD3-AS1, ENTPD5, ENTPD8,
ENY2, EOGT, EOLA1, EOLA1-DT, EPAS1, EPB41, EPB41L1, EPB41L2, EPB41L4A, EPC1, EPC2, EPCAM, EPG5, EPGN, EPHA1, EPHA2, EPHB4, EPHX2, EPM2A, EPM2AIP1, EPN3, EPOR, EPPK1, EPRS1, EPS8,
EPS8L1, EQTN, ERBB2, ERBB3, ERBIN, ERC1, ERC2, ERCC1, ERCC3, ERCC6, ERCC6L2, ERCC6L2-AS1, ERF, ERG28, ERGIC1, ERGIC2, ERH, ERI2, ERICH1, ERICH6, ERICH6-AS1, ERLIN2, ERLN, ERLNC1, ERN1,
ERO1A, ERO1B, ERP27, ERVV-2, ESAM, ESF1, ESPN, ESR1, ESR2, ESRP1, ESRP2, ESRRG, ESYT2, ETF1, ETFBKMT, ETFRF1, ETHE1, ETNK1, ETNK1-DT, ETNK2, ETS2, ETV1, ETV4, ETV6, EVA1C,
EVI5, EVL, EVPL, EVPLL, EWSR1, EXD2, EXD3, EXOC2, EXOC5, EXOC6B, EXOC7, EXOG, EXOSC10, EXOSC8, EXOSC9, EXPH5, EXT1, EXTL2, EYA1, EYS, EZH2, EZR, F11R, F12, F2,
F2RL1, F7, FA2H, FAABTP, FAAH, FABP5P3, FADD, FADS1, FADS2, FADS3, FAF1, FAH, FAHD1, FAHD2A, FALEC, FAM107B, FAM110B, FAM110C, FAM111A, FAM111A-DT, FAM114A2, FAM117A, FAM117B, FAM120A, FAM120AOS,
FAM120C, FAM133B, FAM13A, FAM13B, FAM149B1, FAM151B-DT, FAM161B, FAM168B, FAM169A, FAM171A1, FAM171A2, FAM174B, FAM174C, FAM178B, FAM186A, FAM187A, FAM193A, FAM193B, FAM204A, FAM216A, FAM217B, FAM21EP, FAM220A, FAM221A, FAM222A,
FAM234A, FAM234B, FAM241B, FAM32A, FAM3B, FAM3C, FAM43A, FAM47E, FAM47E-STBD1, FAM53A, FAM53B, FAM76B, FAM78A, FAM81B, FAM86B3P, FAM86DP, FAM86EP, FAM86FP, FAM86HP, FAM86KP, FAM91A1, FAN1, FANCA, FANCD2, FANCD2OS,
FANCI, FANCM, FAP, FAR1, FARS2-AS1, FARSA, FAS, FASN, FASTKD1, FAU, FAUP4, FAXC, FAXDC2, FBF1, FBLN5, FBLN7, FBRS, FBXL13, FBXL14, FBXL16, FBXL17, FBXL18, FBXL2, FBXL5, FBXL8,
FBXO16, FBXO21, FBXO22, FBXO24, FBXO25, FBXO27, FBXO31, FBXO32, FBXO33, FBXO34, FBXO34-AS1, FBXO36, FBXO38, FBXO42, FBXO45, FBXO5, FBXO8, FBXO9, FBXW5, FBXW8, FBXW9, FCHO2, FCHSD2, FCRL4, FDFT1,
FDX2, FECH, FER, FERMT2, FERRY3, FEZ2, FFAR4, FGD3, FGD4, FGD5-AS1, FGD6, FGF12-AS2, FGF7, FGFR1, FGFR4, FGFRL1, FHDC1, FHL1P1, FIBCD1, FIBP, FIGN, FIGNL1, FILNC1, FIP1L1, FIRRM,
FIS1, FIZ1, FJX1, FKBP10, FKBP14, FKBP15, FKBP2, FKBP3, FKBP4, FKBP8, FKBP9, FLII, FLJ13224, FLJ33534, FLNA, FLNC, FLNC-AS1, FLOT1, FLT3LG, FLVCR1, FLVCR1-DT, FLVCR2, FLYWCH1, FLYWCH2, FMC1-LUC7L2,
FMN1, FMNL2, FMO9P, FMR1, FNBP1, FNDC3A, FNDC3B, FNIP2, FNTA, FO704657.1, FOCAD, FOCAD-AS1, FOLH1, FOLR1, FOSB, FOSL2, FOSL2-AS1, FOXA1, FOXB1, FOXD1, FOXJ3, FOXK1, FOXK2, FOXM1, FOXN3,
FOXN3-AS1, FOXO3, FOXP1, FOXP2, FOXRED1, FP325332.1, FPGS, FPR1, FPR3, FRA10AC1, FRAT1, FRAT2, FREM2, FRG1BP, FRG1FP, FRG1HP, FRMD3-AS1, FRMD4A, FRMD4B, FRMD6, FRMD6-AS1, FRMPD2, FRRS1, FRS2, FRS3,
FSAF1, FSBP, FST, FSTL3, FTCD, FTCDNL1, FTH1, FTO, FTSJ1, FTSJ3, FTX, FUBP1, FUBP3, FUNDC1, FUNDC2, FURIN, FUS, FUT8, FUZ, FXR1, FXYD3, FXYD5, FYN, FYTTD1, FZD1,
FZD2, FZD4, FZD5, FZD6, FZD7, FZD8, FZR1, G2E3, G3BP2, G6PC3, GAA, GAB1, GABARAPL2, GABPA, GABPB1, GABPB2, GABRA3, GABRP, GADD45G, GAL3ST1, GALC, GALE, GALK1, GALNS, GALNT10,
GALNT2, GALNT3, GALNT6, GALNT7-DT, GALNT9, GALT, GAPDHP22, GAPVD1, GARIN5A, GARNL3, GARRE1, GARS1, GART, GAS2L1, GAS2L3, GAS5, GAS6, GAS6-DT, GASK1A, GASK1B, GASK1B-AS1, GATA6-AS1, GATC, GBA1, GCC1,
GCC2, GCC2-AS1, GCH1, GCK, GCLM, GCN1, GCNT2, GCOM1, GCSH, GDAP1, GDE1, GDF11, GDF15, GDPD5, GEMIN4, GEMIN5, GEMIN8, GET3, GET4, GFAP, GFM1, GFOD1, GFOD2, GFPT1, GFPT2,
GFUS, GGA2, GGNBP2, GGT6, GGTLC1, GHR, GIGYF2, GIN1, GINS1, GINS2, GIPC1, GIPC2, GIT1, GIT2, GJA5, GK5, GLB1, GLCCI1, GLDN, GLI3, GLIPR1L1, GLIPR1L2, GLIS2-AS1, GLO1, GLRX2,
GLTC1, GLUD1, GLUD1P3, GLUL, GLYATL1, GLYATL3, GM2A, GMDS, GMDS-DT, GMEB1, GMFB, GMPR2, GNA11, GNA12, GNA13, GNAS, GNB2, GNB4, GNB5, GNL1, GNL3, GNPTAB, GNRHR2, GOLGA2, GOLGA2P5,
GOLGA3, GOLGA4-AS1, GOLGA5, GOLGA7B, GOLGA7B-DT, GOLGA8B, GOLIM4, GOLPH3L, GOLT1A, GON4L, GORAB, GORAB-AS1, GORASP1, GORASP2, GOT1, GOT1-DT, GOT2P3, GPALPP1, GPAM, GPANK1, GPAT4, GPATCH11, GPATCH8, GPBP1, GPD2,
GPER1, GPHN, GPHRA, GPN1, GPN3, GPNMB, GPR108, GPR137C, GPR146, GPR156, GPR158, GPR160, GPR162, GPR37, GPR37L1, GPR39, GPRC5A, GPRC5C, GPRIN2, GPSM1, GPSM3, GPT2, GPX8, GRAMD1A, GRAMD1B,
GRAMD1C, GRAMD2A, GRAP2, GRB10, GRB14, GRB2, GRB7, GREB1, GREB1L, GREB1L-DT, GRHL1, GRHL2, GRHL2-DT, GRHL3, GRHPR, GRIK4, GRINA, GRK4, GRK6, GRM4, GRM8, GRN, GRWD1, GSAP, GSDMC,
GSDMD, GSE1, GSN, GSPT1, GSR, GSTA5, GSTCD, GSTP1, GTF2A1, GTF2F2, GTF2H1, GTF2H2C, GTF2I, GTF2IP12, GTF2IRD1, GTF2IRD2B, GTF3A, GTF3C2, GTF3C2-AS2, GTF3C5, GTPBP2, GTPBP3, GTPBP4, GTPBP8, GTSF1L,
GULP1, GUSBP11, GUSBP2, GVQW3, GXYLT1, GZF1, H1-2, H1-4, H2AC10P, H2AC15, H2AC21, H2AC6, H2AC7, H2AC8, H2AC9P, H2AZ2-DT, H2BC10, H2BC12, H2BC15, H2BC18, H2BC4, H2BC5, H2BC7, H2BC8, H2BC9,
H3-3A, H3-3B, H3C11, H3C6, H3C7, H3C8, H4C2, H4C3, H4C4, H4C8, HABP2, HACD1, HACD2, HAGH, HAP1, HARBI1, HAS2, HAS3, HAUS1, HAUS4, HAVCR2, HAX1, HBEGF, HBP1, HCG15,
HCG20, HCG27, HCG9, HCN3, HCP5, HDAC11, HDAC11-AS1, HDAC3, HDAC5, HDAC7, HDAC9, HDGF, HDGFL3, HDHD5, HDHD5-AS1, HEATR1, HEATR4, HEATR5A, HEATR5A-DT, HEATR6, HEBP2, HECTD1, HECW2-AS1, HEG1, HEIH,
HELB, HELLS, HELQ, HELZ, HEMK1, HENMT1, HEPACAM2, HERC4, HERC5, HERC6, HERPUD1, HES1, HES4, HES5, HEXA, HEXA-AS1, HEXB, HEXD, HEXIM2, HEXIM2-AS2, HEY1, HGD, HGH1, HGS, HGSNAT,
HHAT, HIBADH, HIBCH, HID1, HIF1A-AS3, HIF3A, HIGD1AP13, HIKESHI, HINT1, HIP1, HIPK1, HIPK1-AS1, HIPK3, HIRA, HIST1H3B, HIVEP1, HIVEP2, HK1, HLA-B, HLA-DMA, HLA-DRB6, HLA-F, HLCS, HLF, HLTF-AS1,
HM13, HMBOX1, HMCN1, HMG20B, HMGA2, HMGB1, HMGB2, HMGN1, HMGN2, HMGN4, HMGXB4, HMMR, HMOX2, HMSD, HNF1A-AS1, HNF4G, HNMT, HNRNPA0, HNRNPA1, HNRNPA2B1, HNRNPD, HNRNPF, HNRNPH1, HNRNPK, HNRNPL,
HNRNPLL, HNRNPM, HNRNPUL1, HOMER2, HOMEZ, HOOK2, HOOK3, HOPX, HOTAIRM1, HOXA1, HOXA4, HOXA9, HOXB-AS1, HOXB2, HOXC10, HOXC13, HOXC13-AS, HOXC4, HP1BP3, HPD, HPF1, HPN, HPS3, HPS4, HPS5,
HPS6, HRAS, HRCT1, HS1BP3, HS3ST3B1, HS6ST1, HS6ST2, HSBP1L1, HSD11B2, HSD17B1, HSD17B1-AS1, HSD17B10, HSD17B14, HSD17B1P1, HSD17B2, HSD17B4, HSD17B8, HSD3B7, HSDL1, HSDL2, HSF2BP, HSH2D, HSP90AA1, HSP90AB1, HSPA12A,
HSPA1A, HSPA1B, HSPA1L, HSPA2, HSPA4, HSPA6, HSPA8, HSPA9, HSPB1, HSPB2, HSPB2-C11orf52, HSPB6, HSPB8, HSPB9, HSPBAP1, HSPD1, HSPE1, HSPE1-MOB4, HSPG2, HTATSF1, HTR3D, HTR3E, HTRA2, HUS1, HUWE1,
HYAL2, HYDIN, HYI, HYI-AS1, HYOU1, IAH1, IARS1, IBA57, IBA57-DT, ICA1, ICA1L, ICE1, ICMT, ICMT-DT, ID1, ID3, IDE, IDH3A, IDUA, IER2, IER3, IER5, IER5L, IFI35, IFIT1,
IFIT2, IFITM2, IFITM3, IFNAR1, IFNK, IFRD1, IFT122, IFT140, IFT20, IFT22, IFT25, IFT38, IFT43, IFT88, IFTAP, IGF1R, IGF2BP2, IGFALS, IGFBP3, IGFBP4, IGFL4, IGHD3-3, IGHV3-63, IGHV4-34, IGKV6D-41,
IGLC4, IGLJ4, IGLV9-49, IGSF3, IGSF5, IGSF8, IGSF9, IK, IKBIP, IKBKB, IKBKB-DT, IKBKG, IKZF3, IL11, IL12A-AS1, IL13RA1, IL15, IL15RA, IL17C, IL17RB, IL17RE, IL18, IL19, IL1R1, IL1RAP,
IL1RN, IL20, IL20RA, IL23A, IL31RA, IL4R, IL5, IL5RA, IL6R, IL6ST, IL6ST-DT, ILDR1, ILF2, ILF3, ILF3-DT, ILK, ILKAP, IMMP2L, IMPA1, IMPA2, IMPACT, IMPDH1, INAVA, INCA1, ING3,
ING5, INHA, INO80, INO80C, INPP4B, INPP5B, INPP5D, INPP5F, INPPL1, INSIG1, INSIG1-DT, INSYN2B, INTS1, INTS10, INTS11, INTS12, INTS13, INTS15, INTS2, INTS4, INTS5, INTS6L, INTS8, IPMK, IPO11,
IPO4, IPO9, IPO9-AS1, IQANK1, IQCE, IQCH-AS1, IQCK, IQGAP2, IQGAP3, IQSEC1, IQUB, IRAG1-AS1, IRAK1BP1, IRAK4, IREB2, IRF1, IRF2BPL, IRS1, IRS2, IRX6, ISCA1, ISCA2, ISG15, ISG20, ISG20L2,
ISL2, ISOC2, IST1, ITFG1, ITFG2, ITFG2-AS1, ITGA1, ITGA10, ITGA3, ITGA5, ITGA7, ITGA9, ITGAL, ITGAV, ITGB1, ITGB1-DT, ITGB1BP1, ITGB2, ITGB3BP, ITGB4, ITGB5, ITGB8, ITK, ITM2B, ITPK1,
ITPKB, ITPKC, ITPR1, ITPR1-DT, ITPR2, ITPR3, ITPRID1, ITPRID2, ITSN1, ITSN2, IVL, IVNS1ABP, IWS1, IYD, IZUMO4, JADE1, JADE2, JAG1, JAK1, JAKMIP1, JAKMIP1-DT, JAM2, JARID2-AS1, JDP2, JKAMP,
JMJD1C, JMJD8, JMY, JOSD2, JPH1, JPH2, JPT1, JPT2, JRK, JTB, JTB-DT, JUN, JUNB, JUND, JUP, KALRN, KANK2, KANSL1, KANSL1-AS1, KANSL1L, KANSL2, KANSL3, KARS1, KAT14, KAT2A,
KAT6A, KAT6B, KAT7, KATNAL2, KAZALD1, KAZALD1-DT, KAZN, KBTBD2, KBTBD6, KBTBD6-DT, KCNAB1, KCNAB2, KCNB1, KCNC1, KCNC4, KCNC4-DT, KCNF1, KCNG3, KCNH5, KCNIP2, KCNJ1, KCNJ13, KCNJ3, KCNK1, KCNK15,
KCNK16, KCNK2, KCNK3, KCNK5, KCNN4, KCNQ2, KCNQ4, KCNS3, KCTD11, KCTD15, KCTD18, KCTD20, KCTD21, KCTD3, KCTD5, KCTD6, KDF1, KDM1A, KDM1B, KDM2A, KDM2B, KDM3A, KDM4A, KDM4B, KDM4C,
KDM4D, KDM5A, KDM5B, KDM7A, KDM8, KDSR, KDSR-DT, KEAP1, KF459542.1, KHDC4, KHDRBS1, KIAA0040, KIAA0319, KIAA0513, KIAA1143, KIAA1191, KIAA1217, KIAA1328, KIAA1549, KIAA1586, KIAA1614-AS1, KIAA1671, KICS2, KIF11, KIF12,
KIF13A, KIF15, KIF20A, KIF20B, KIF21A, KIF22, KIF23, KIF23-AS1, KIF2A, KIF6, KIFBP, KIFC2, KIFC3, KIN, KITLG, KLC1, KLF10, KLF13, KLF15, KLF3, KLF4, KLF6, KLHDC1, KLHDC3, KLHDC4,
KLHDC7A, KLHDC9, KLHL12, KLHL21, KLHL24, KLHL25, KLHL26, KLHL28, KLHL3, KLHL36, KLHL38, KLHL42, KLHL7, KLK1, KLK10, KLK5, KLLN, KLRK1, KMT2A, KMT2C, KMT2E, KMT5A, KMT5B, KMT5C, KNL1,
KNOP1, KNTC1, KPNA4, KPNB1, KPNB1-DT, KPTN, KRAS, KREMEN2, KRT13, KRT15, KRT17, KRT18, KRT18P46, KRT18P55, KRT18P57, KRT19, KRT223P, KRT23, KRT3, KRT4, KRT40, KRT7, KRT7-AS, KRT8, KRT80,
KRT86, KRT8P12, KRT8P22, KRTAP10-4, KRTAP3-1, KRTAP3-2, KSR1, KSR2, KTN1, KTN1-AS1, KXD1, KYAT1, KYAT3, KYNU, L1CAM, L2HGDH, L3HYPDH, LACTB2, LACTB2-AS1, LAD1, LAMA5, LAMA5-AS1, LAMB1, LAMB2, LAMB3,
LAMC3, LAMP1, LAMTOR1, LAMTOR3, LAMTOR4, LANCL2, LAPTM4A, LAPTM4B, LARGE2, LARP1, LARP1B, LARP7, LARS1, LARS2, LASP1, LAT2, LATS1, LATS2, LBHD1, LBR, LCA5, LCA5L, LCEP1, LCK, LCMT2,
LCN2, LCOR, LCORL, LCP1, LDB1, LDHA, LDHD, LDLR, LDLRAD4, LEKR1, LEMD3, LEPR, LEPROTL1, LFNG, LGALS8, LGI1, LGR4, LGR4-AS1, LHX9, LIAS, LIFR, LIFR-AS1, LIG1, LIMA1, LIMCH1,
LIMS1, LIMS1-AS1, LIMS2, LIN28A, LIN52, LIN54, LIN7C, LINC-PINT, LINC00160, LINC00161, LINC00208, LINC00216, LINC00240, LINC00323, LINC00365, LINC00467, LINC00484, LINC00536, LINC00540, LINC00609, LINC00612, LINC00620, LINC00629, LINC00670, LINC00703,
LINC00706, LINC00707, LINC00836, LINC00853, LINC00857, LINC00863, LINC00867, LINC00869, LINC00879, LINC00885, LINC00886, LINC00901, LINC00933, LINC00967, LINC00989, LINC01003, LINC01016, LINC01038, LINC01082, LINC01093, LINC01126, LINC01132, LINC01159, LINC01194, LINC01258,
LINC01275, LINC01278, LINC01291, LINC01322, LINC01339, LINC01348, LINC01359, LINC01393, LINC01411, LINC01431, LINC01484, LINC01508, LINC01547, LINC01549, LINC01553, LINC01555, LINC01558, LINC01569, LINC01592, LINC01600, LINC01603, LINC01607, LINC01623, LINC01637, LINC01639,
LINC01671, LINC01686, LINC01730, LINC01745, LINC01762, LINC01767, LINC01775, LINC01778, LINC01779, LINC01806, LINC01816, LINC01843, LINC01844, LINC01852, LINC01875, LINC01964, LINC01968, LINC01972, LINC01978, LINC01987, LINC02015, LINC02028, LINC02057, LINC02098, LINC02102,
LINC02104, LINC02130, LINC02166, LINC02227, LINC02236, LINC02247, LINC02280, LINC02288, LINC02289, LINC02292, LINC02293, LINC02324, LINC02343, LINC02352, LINC02371, LINC02408, LINC02410, LINC02412, LINC02453, LINC02458, LINC02465, LINC02466, LINC02518, LINC02530, LINC02532,
LINC02537, LINC02554, LINC02569, LINC02577, LINC02611, LINC02614, LINC02615, LINC02620, LINC02652, LINC02658, LINC02709, LINC02731, LINC02753, LINC02777, LINC02846, LINC02863, LINC02875, LINC02889, LINC02901, LINC02912, LINC02925, LINC02950, LINC02980, LINC02981, LINC02983,
LINC02984, LINC02985, LINC02997, LINC03011, LINC03013, LINC03016, LINC03017, LINC03033, LINC03052, LINC03064, LINC03122, LINC03146, LINC03152, LINC03235, LIPA, LIPT2, LITAF, LIX1L, LIX1L-AS1, LLGL2, LLPH, LLPH-DT, LMAN1, LMAN2, LMBR1,
LMBRD2, LMCD1, LMF2, LMNA, LMNB1, LMNB1-DT, LMNTD2, LMO4, LMO7, LMO7-AS1, LMOD1, LMX1B, LMX1B-DT, LNC-LBCS, LNCATV, LNCBRM, LNCMB1, LNCOC1, LNCTAM34A, LNPEP, LNX1, LNX1-AS2, LOC100128770, LOC100129554, LOC100130801,
LOC100287808, LOC100289230, LOC100419928, LOC100421273, LOC100422399, LOC100505774, LOC100505942, LOC100507053, LOC100533631, LOC100533667, LOC100996437, LOC100996660, LOC101926907, LOC101927164, LOC101927377, LOC101927468, LOC101927495, LOC101927557, LOC101927608, LOC101927609, LOC101927687, LOC101927702, LOC101927822, LOC101928053, LOC101928450,
LOC101928894, LOC101928924, LOC101929270, LOC101929408, LOC101929566, LOC101929657, LOC102546299, LOC102723324, LOC102723413, LOC102723834, LOC104613533, LOC105274304, LOC105369147, LOC105369167, LOC105369728, LOC105369885, LOC105370103, LOC105370532, LOC105370777, LOC105370906, LOC105371062, LOC105371083, LOC105371200, LOC105371240, LOC105371559,
LOC105371956, LOC105372165, LOC105372321, LOC105372430, LOC105372480, LOC105372705, LOC105372710, LOC105372988, LOC105373757, LOC105376060, LOC105376292, LOC105379100, LOC105379109, LOC107984010, LOC107984399, LOC107984643, LOC107984948, LOC107985020, LOC107986277, LOC107986951, LOC112268270, LOC124900192, LOC124900193, LOC124900275, LOC124900316,
LOC124900372, LOC124900414, LOC124900425, LOC124900476, LOC124900530, LOC124901189, LOC124901355, LOC124901990, LOC124902062, LOC124902280, LOC124902453, LOC124902629, LOC124902727, LOC124902769, LOC124902815, LOC124902826, LOC124903031, LOC124903074, LOC124903398, LOC124903667, LOC124903670, LOC124903956, LOC124904039, LOC124904048, LOC124904154,
LOC124904535, LOC124904544, LOC124904890, LOC124904917, LOC124905119, LOC124905134, LOC124906209, LOC124906712, LOC124907725, LOC124909376, LOC127814295, LOC388282, LOC390332, LOC645967, LOC646012, LOC730098, LOC93463, LONRF1, LOX, LOXL1-AS1, LPAR2, LPCAT1, LPCAT3, LPGAT1, LPGAT1-AS1,
LPIN1, LPIN2, LPIN3, LPP, LPP-AS2, LRBA, LRBA-AS1, LRCH3, LRCH4, LRFN2, LRFN4, LRG1, LRIG1, LRIG2, LRIG3, LRP10, LRP11, LRP12, LRP2BP, LRP4, LRP4-AS1, LRP6, LRPPRC, LRR1, LRRC15,
LRRC20, LRRC27, LRRC31, LRRC36, LRRC37A3, LRRC37A5P, LRRC37B, LRRC45, LRRC46, LRRC4C, LRRC52-AS1, LRRC56, LRRC58, LRRC61, LRRC8B, LRRC8D, LRRCC1, LRRFIP2, LRRIQ1, LRRK2, LRRN1, LRRN4, LRRN4CL, LRSAM1, LRWD1,
LSAMP, LSM10, LSM14B, LSM2, LSM3, LSM5, LSM6, LSR, LTBP1, LTBP2, LTBP3, LTBP4, LUARIS, LUC7L, LUC7L2, LUC7L3, LUCAT1, LURAP1L, LURAP1L-AS1, LUZP1, LY6E, LYAR, LYN, LYNX1, LYPD4,
LYPD6B, LYPLAL1, LYPLAL1-DT, LYRM1, LYSET, LYSMD1, LYSMD2, LYSMD3, LYSMD4, LYST, LZTS2, LZTS3, M1AP, MACC1, MACF1, MACIR, MACROD1, MACROD2, MAD1L1, MAD2L1, MAD2L1BP, MAD2L2, MADD, MAF, MAF1,
MAFA, MAFB, MAFG, MAFK, MAG, MAGEA11, MAGEF1, MAGI1, MAGIX, MAGOH, MAGOH-DT, MAIP1, MAK, MAK16, MALAT1, MALRD1, MALSU1, MALT1, MAML1, MAML2, MAML3, MAN1A2, MAN1B1, MAN1C1, MAN2A2,
MANCR, MANEAL, MANF, MANSC1, MAP1LC3B, MAP2, MAP2K3, MAP3K1, MAP3K13, MAP3K2, MAP3K2-DT, MAP3K20, MAP3K21, MAP3K3, MAP3K4, MAP3K6, MAP3K8, MAP6D1, MAP7D3, MAPDA, MAPK10, MAPK13, MAPK14, MAPK3, MAPK6,
MAPK6-DT, MAPK8, MAPKAP1, MAPKAPK2, MAPKAPK3, MAPKAPK5, MAPKAPK5-AS1, MAPKBP1, MAPRE2, MAPT, MARCHF10, MARCHF5, MARCHF6, MARCHF6-DT, MARCHF7, MARCHF8, MARF1, MARS2, MARVELD2, MAST2, MAST3, MAST4, MAT2A, MAT2B, MATCAP2,
MATK, MATN3, MAX, MAZ, MB, MB21D2, MBD2, MBD6, MBIP, MBLAC2, MBNL1, MBNL1-AS1, MBOAT1, MBOAT2, MBTPS1, MBTPS2, MCC, MCCC1, MCCC2, MCEE, MCF2L, MCF2L2, MCL1, MCM10, MCM2,
MCM3AP, MCM3AP-AS1, MCM4, MCM7, MCRIP2, MCRS1, MCU, MDGA2, MDM2, MDM4, MDN1, MEA1, MEAF6, MEAK7, MECOM, MECP2, MED12L, MED13L, MED17, MED18, MED20, MED22, MED24, MED25, MED28,
MED28-DT, MED7, MED8, MEF2A, MEF2C, MEF2C-AS1, MEF2C-AS2, MEF2D, MEGF10, MEGF6, MEIG1, MEIS1, MEIS2, MELTF, MELTF-AS1, MEMO1, MEMO1P4, MEN1, MEPCE, MESP1, MET, METAP1D, Metazoa_SRP, METRNL, METTL1,
METTL17, METTL18, METTL22, METTL25, METTL25B, METTL2A, METTL2B, METTL6, METTL8, MEX3A, MEX3B, MEX3C, MFAP1, MFAP3, MFN1, MFSD11, MFSD6, MFSD6L, MGAT1, MGAT2, MGAT4A, MGAT4B, MGAT5, MGAT5B, MGLL,
MGME1, MGP, MGRN1, MGST1, MGST3, MIA2, MIB1, MICA, MICAL3, MICB, MICOS10, MICU2, MID1, MID1IP1, MIDEAS, MIDN, MIEF2, MIEN1, MIER1, MIER2, MIF, MIIP, MILIP, MIMS1, MINDY1,
MINDY2, MINDY2-DT, MIOS, MIPEP, MIPOL1, MIR1205, MIR1207, MIR1228, MIR1249, MIR1273C, MIR1302-3, MIR130AHG, MIR152, MIR153-1, MIR1538, MIR181C, MIR181D, MIR187, MIR191, MIR1915, MIR1915HG, MIR193A, MIR193BHG, MIR203A, MIR205HG,
MIR22HG, MIR3131, MIR3143, MIR3153, MIR3165, MIR3168, MIR3178, MIR3181, MIR3188, MIR3189, MIR3190, MIR324, MIR3622B, MIR3659HG, MIR3663, MIR3678, MIR3686, MIR378A, MIR378D2HG, MIR3912, MIR3913-1, MIR3926-2, MIR4256, MIR4259, MIR4300HG,
MIR4466, MIR4470, MIR4479, MIR4492, MIR449C, MIR4500HG, MIR4505, MIR4513, MIR4515, MIR4530, MIR4634, MIR4638, MIR4661, MIR4664, MIR4669, MIR4674, MIR4727, MIR4734, MIR4736, MIR4754, MIR4767, MIR4774, MIR490, MIR4999, MIR5087,
MIR5093, MIR5188, MIR5189, MIR548AJ1, MIR548AL, MIR548AM, MIR548AP, MIR550A1, MIR550A2, MIR550A3, MIR550B1, MIR563, MIR5684, MIR5694, MIR5695, MIR5696, MIR5699, MIR5707, MIR584, MIR589, MIR6070, MIR6076, MIR6080, MIR635, MIR6775,
MIR6784, MIR6811, MIR7155, MIR9-3HG, MIR99AHG, MIRLET7I, MIRLET7IHG, MIS18BP1, MISFA, MISO1, MKI67, MKNK1, MKNK2, MKRN1, MKRN2, MKRN2OS, MLEC, MLH1, MLH3, MLLT10, MLLT3, MLLT6, MLPH, MLYCD, MMAB,
MME, MMP11, MMP16, MMP24OS, MMP28, MMS19, MNAT1, MND1, MNT, MOAP1, MOB3A, MOB4, MOCS2, MOCS2-DT, MOCS3, MON1A, MON2, MORC2, MORC3, MORC4, MORF4L1, MORN3, MORN4, MOV10, MPC2,
MPHOSPH10, MPHOSPH10P1, MPHOSPH9, MPI, MPIG6B, MPP1, MPP3, MPP4, MPP7, MPPE1, MPPED2, MPV17L2, MPZL2, MRAS, MRC2, MRFAP1L1, MRI1, MRM1, MRM2, MRO, MROH1, MROH6, MROH8, MRPL10, MRPL12,
MRPL14, MRPL16, MRPL19, MRPL24, MRPL34, MRPL35P2, MRPL36, MRPL38, MRPL4, MRPL40, MRPL41, MRPL44, MRPL45, MRPL47, MRPL48, MRPL49, MRPL53, MRPL55, MRPL58, MRPL9, MRPS12, MRPS14, MRPS17, MRPS18C, MRPS2,
MRPS22, MRPS24, MRPS27, MRPS28, MRPS31, MRPS35, MRPS6, MRRF, MRS2, MRTFA, MRTFB, MS4A15, MSANTD2, MSANTD2-AS1, MSANTD4, MSI2, MSL2, MSL3, MSL3P1, MSMO1, MSRA, MSRB3, MSTO1, MSX2, MT-CYB,
MT-ND1, MT-ND4, MT-ND4L, MT-RNR1, MT-TA, MT-TC, MT-TF, MT-TL1, MT-TN, MT-TP, MT-TR, MT-TY, MT1X, MT2A, MTA1, MTA2, MTA3, MTAP, MTARC2, MTCH1, MTCH2, MTCL2, MTCO3P12, MTDH, MTERF1,
MTERF2, MTERF4, MTFR2, MTG1, MTHFD1, MTHFD2, MTHFR, MTIF2, MTIF3, MTLN, MTMR10, MTMR11, MTMR12, MTMR2, MTMR4, MTOR, MTR, MTRES1, MTREX, MTRFR, MTSS1, MTTP, MTUS1, MTUS1-DT, MUC1,
MUC15, MUC19, MUC20, MUCL1, MUS81, MUTYH, MVB12B, MVD, MVK, MX1, MX2, MXD1, MXI1, MXRA8, MYADM, MYB, MYBBP1A, MYBL1, MYBPC1, MYC, MYCBP2, MYCBPAP, MYCL, MYG1, MYH10,
MYL12-AS1, MYL12A, MYL12B, MYL6, MYL6B, MYL9, MYLIP, MYLK, MYNN, MYO10, MYO18A, MYO1B, MYO1D, MYO3B, MYO5A, MYO5B, MYO9A, MYO9A-AS1, MYOF, MYORG, MYOT, MYRIP, MYZAP, MZT2A, MZT2B,
N4BP2, N4BP2L2, N4BP3, NAA20, NAA30, NAA38, NAA40, NAA50, NAA50P2, NAALADL2, NAB1, NAB2, NABP2, NACA, NACA4P, NACC2, NADK, NADK2, NADSYN1, NAGK, NAGLU, NAMPT, NAMPT-AS1, NANOS3, NANP,
NANS, NAP1L1, NAP1L4, NAP1L4P3, NAPEPLD, NAPG, NARF, NARF-AS2, NAT9, NATD1, NAV2-AS3, NAXE, NBEAL1, NBN, NBPF1, NBPF12, NBPF25P, NBPF3, NBR1, NBR2, NCAM2, NCAPD2, NCAPD3, NCAPG2, NCAPH2,
NCBP1, NCBP3, NCEH1, NCF2, NCOA1, NCOA2, NCOA3, NCOA4, NCOA5, NCOA6, NCOR2, NDC1, NDE1, NDFIP1, NDP, NDRG1, NDRG4, NDST2, NDST3, NDST4, NDUFA2, NDUFA5, NDUFAF3, NDUFAF5, NDUFAF6,
NDUFB11, NDUFB4P2, NDUFB5, NDUFB8P1, NDUFB9, NDUFC1, NDUFS1, NDUFS6, NDUFS7, NDUFS8, NDUFV1, NDUFV1-DT, NDUFV2, NEAT1, NECAB3, NECAP1P2, NECTIN1, NECTIN2, NECTIN4, NEDD4, NEDD4L, NEDD8, NEDD8-MDP1, NEK1, NEK2,
NEK5, NEK7, NEK9, NELFA, NELFB, NELFCD, NEMF, NEMP1, NEO1, NES, NET1, NEU1, NEURL1, NEURL2, NEUROG3, NFAT5, NFATC2, NFATC4, NFE2, NFE2L1, NFE2L1-DT, NFE2L2, NFIA, NFIB, NFKB1,
NFKB2, NFKBIA, NFKBIB, NFKBIE, NFKBIZ, NFRKB, NFS1, NFXL1, NFYA, NFYB, NGEF, NGLY1, NGRN, NHEJ1, NHERF2, NHLRC1, NHP2, NHSL1, NIBAN1, NIBAN3, NIFK-AS1, NINJ2, NINJ2-AS1, NINL, NIP7,
NIPA1, NIPAL1, NIPAL2, NIPBL, NIPSNAP1, NIPSNAP2, NIPSNAP3B, NIT2, NKAIN2, NKILA, NKIRAS2, NLGN1, NLK, NLRP14, NLRP3, NLRX1, NMD3, NME1, NME1-NME2, NME2, NMNAT3, NMRAL1, NMRK1, NMT1, NMU,
NNT, NOA1, NOB1, NOC4L, NOD1, NOL11, NOL3, NOL4L, NOLC1, NOP14, NOP58, NOP9, NOPCHAP1, NORAD, NOTCH1, NOXA1, NOXO1, NPAS1, NPAS4, NPC1, NPC2, NPDC1, NPEPPS, NPHP3, NPHP3-ACAD11
